# AAUCUCA

Organism: Homo sapiens
Source: miEAA, miRBase Seed family mature

microRNAs (1):
- hsa-miR-216a-5p
